Albinaria turrita: curated Gene Ontology annotations
Source: UniProt-GOA
Evidence codes: ISS sequence or structural similarity

mitochondrial inner membrane (cellular component, GO:0005743)
- COI (Cytochrome c oxidase subunit 1): located in, ISS
- COII (Cytochrome c oxidase subunit 2): located in, ISS

cytochrome-c oxidase activity (molecular function, GO:0004129)
- COI: enables, ISS
- COII: enables, ISS
